Gene list: ALZHEIMERS DISEASE OR FASTING GLUCOSE LEVELS (PLEIOTROPY)
Species: Homo sapiens
Database: Enrichr library GWAS Catalog 2025
Set type: genes mapped to variants associated with a trait
Resource: https://www.ebi.ac.uk/gwas

Genes (41):
ACP2, AGBL2, AMBRA1, ARFGAP2, ARHGAP1, ATG13, C1QTNF4, CELF1, CHRM4, CKAP5, CREB3L1, CRY2, CSTPP1, DDB2, DGKZ, F2, FAM180B, FNBP4, FREY1, HARBI1, KBTBD4, LRP4, MADD, MAPK8IP1, MDK,
MTCH2, MYBPC3, NDUFS3, NR1H3, NUP160, OR4S1, PACSIN3, PEX16, PSMC3, PTPMT1, PTPRJ, RAPSN, SLC39A13, SPI1, TCF7L2, ZNF408
